# Cecr6

Organism: Mus musculus
Source: miEAA, miRTarBase mature

microRNAs (4):
- mmu-miR-188-5p
- mmu-miR-329-3p
- mmu-miR-362-3p
- mmu-miR-466i-3p
